# Generalized hyperpigmentation

Organism: Homo sapiens
Source: Human Phenotype Ontology gene annotations

Genes with this phenotype in their diseases (36):
- MAP2K1 (mitogen-activated protein kinase kinase 1): Cardiofaciocutaneous syndrome (ORPHA:1340, frequent)
- KCNN3 (potassium calcium-activated channel subfamily N member 3): Zimmermann-Laband syndrome (ORPHA:3473, very rare)
- TXNRD2 (thioredoxin reductase 2): Familial glucocorticoid deficiency (ORPHA:361, very frequent)
- CD4 (CD4 molecule): Whipple disease (ORPHA:3452, occasional)
- AAAS (aladin WD repeat nucleoporin): Triple A syndrome (ORPHA:869, very frequent)
- INSR (insulin receptor): Insulin-resistance syndrome type A (ORPHA:2297, very frequent)
- GPR101 (G protein-coupled receptor 101): Acromegaly (ORPHA:963, occasional)
- STAR (steroidogenic acute regulatory protein): Familial glucocorticoid deficiency (ORPHA:361, very frequent)
- TINF2 (TERF1 interacting nuclear factor 2): Hoyeraal-Hreidarsson syndrome (ORPHA:3322, frequent)
- MAP2K2 (mitogen-activated protein kinase kinase 2): Cardiofaciocutaneous syndrome (ORPHA:1340, frequent)
- TERC (telomerase RNA component): Hoyeraal-Hreidarsson syndrome (ORPHA:3322, frequent)
- HRAS (HRas proto-oncogene, GTPase): Costello syndrome (ORPHA:3071, occasional)
- NNT (nicotinamide nucleotide transhydrogenase): Familial glucocorticoid deficiency (ORPHA:361, very frequent)
- PAX6 (paired box 6): Foveal hypoplasia-presenile cataract syndrome (ORPHA:2253, very frequent)
- TRAPPC11 (trafficking protein particle complex subunit 11): Triple A syndrome (ORPHA:869, very frequent)
- MYO5A (myosin VA): Neuroectodermal melanolysosomal disease (ORPHA:33445, occasional)
- MRAP (melanocortin 2 receptor accessory protein): Familial glucocorticoid deficiency (ORPHA:361, very frequent)
- MC2R (melanocortin 2 receptor): glucocorticoid deficiency 1 (OMIM:202200, 1/1); Familial glucocorticoid deficiency (ORPHA:361, very frequent)
- AIP (AHR interacting HSP90 co-chaperone): Acromegaly (ORPHA:963, occasional)
- KCNH1 (potassium voltage-gated channel subfamily H member 1): Zimmermann-Laband syndrome (ORPHA:3473, very rare)
- GPNMB (glycoprotein nmb): amyloidosis, primary localized cutaneous, 3 (OMIM:617920, 9/9)
- HAMP (hepcidin antimicrobial peptide): HJV or HAMP-related hemochromatosis (ORPHA:79230, frequent)
- ATP6V1B2 (ATPase H+ transporting V1 subunit B2): Zimmermann-Laband syndrome (ORPHA:3473, very rare)
- KRAS (KRas proto-oncogene, GTPase): Cardiofaciocutaneous syndrome (ORPHA:1340, frequent); Oculoectodermal syndrome (ORPHA:3339, very frequent)
- OSBPL2 (oxysterol binding protein like 2): dyschromatosis, ichthyosis, deafness, and atopic disease (OMIM:621400, 1/1)
- GMPPA (GDP-mannose pyrophosphorylase A): Triple A syndrome (ORPHA:869, very frequent)
- RTEL1 (regulator of telomere elongation helicase 1): Hoyeraal-Hreidarsson syndrome (ORPHA:3322, frequent)
- DKC1 (dyskerin pseudouridine synthase 1): Hoyeraal-Hreidarsson syndrome (ORPHA:3322, frequent)
- AKT1 (AKT serine/threonine kinase 1): Proteus syndrome (ORPHA:744, occasional)
- CYP11A1 (cytochrome P450 family 11 subfamily A member 1): 46,XY difference of sex development-adrenal insufficiency due to CYP11A1 deficiency (ORPHA:168558, very frequent); Inherited isolated adrenal insufficiency due to partial CYP11A1 deficiency (ORPHA:289548, very frequent)
- TERT (telomerase reverse transcriptase): Hoyeraal-Hreidarsson syndrome (ORPHA:3322, frequent)
- PARN (poly(A)-specific ribonuclease): Hoyeraal-Hreidarsson syndrome (ORPHA:3322, frequent)
- IRF4 (interferon regulatory factor 4): Whipple disease (ORPHA:3452, occasional)
- BRAF (B-Raf proto-oncogene, serine/threonine kinase): Cardiofaciocutaneous syndrome (ORPHA:1340, frequent)
- ACD (ACD shelterin complex subunit and telomerase recruitment factor): Hoyeraal-Hreidarsson syndrome (ORPHA:3322, frequent)
- HJV (hemojuvelin BMP co-receptor): HJV or HAMP-related hemochromatosis (ORPHA:79230, frequent)

Further genes annotated to more specific terms (5):
- BMP6 (bone morphogenetic protein 6)
- HFE (homeostatic iron regulator)
- KRT14 (keratin 14)
- KRT5 (keratin 5)
- POLA1 (DNA polymerase alpha 1, catalytic subunit)

Identifier: HP:0007440
Synonyms: Generalised hyperpigmentation
Parent terms: is a Hyperpigmentation of the skin
Child terms with annotated genes: Generalized bronze hyperpigmentation (3); Generalized reticulate brown pigmentation (3)
